Phenotype: Absent toe phalanx flexion crease
Species: Homo sapiens
Database: Human Phenotype Ontology gene annotations
Description: Absence of one or more interphalangeal creases of a toe (i.e., of the transverse lines in the skin between the phalanges of the toes).
Identifier: HP:6000891
Parent terms: is a Abnormal toe morphology

Genes with this phenotype in their diseases (1):
- ERI1 (exoribonuclease 1): Hoxha-Aliu syndrome (OMIM:620662, 1/1)
